Organism: Homo sapiens
Source: Probes & Drugs

Targets (46):
- KCNH2 (potassium voltage-gated channel subfamily H member 2): biochemical pActivity 4.54
- TAS2R2 (taste 2 receptor member 2 (gene/pseudogene)): agonist
- KCNJ8 (potassium inwardly rectifying channel subfamily J member 8): inhibitor
- KCNJ14 (potassium inwardly rectifying channel subfamily J member 14): inhibitor
- KCNJ15 (potassium inwardly rectifying channel subfamily J member 15): inhibitor
- DRD5 (dopamine receptor D5): biochemical pActivity 5.7
- CACNA1C (calcium voltage-gated channel subunit alpha1 C): biochemical pActivity 7.35
- CYP2D6 (cytochrome P450 family 2 subfamily D member 6 (gene/pseudogene)): biochemical pActivity 6.75; cellular pActivity 5.69
- HTR6 (5-hydroxytryptamine receptor 6): biochemical pActivity 6.16; cellular pActivity 5.94
- DRD1 (dopamine receptor D1): biochemical pActivity 5.66; cellular pActivity 5.7
- ADORA3 (adenosine A3 receptor): biochemical pActivity 4.85
- SCN1A (sodium voltage-gated channel alpha subunit 1): biochemical pActivity 4.48
- HTR5A (5-hydroxytryptamine receptor 5A): antagonist; biochemical pActivity 5.3
- ADRA2B (adrenoceptor alpha 2B): biochemical pActivity 7.41; cellular pActivity 8.98
- KCNJ11 (potassium inwardly rectifying channel subfamily J member 11): inhibitor
- KCNJ12 (potassium inwardly rectifying channel subfamily J member 12): inhibitor
- MTOR (mechanistic target of rapamycin kinase): cellular pActivity 4.83
- SCN2A (sodium voltage-gated channel alpha subunit 2): biochemical pActivity 4.48
- HTR1A (5-hydroxytryptamine receptor 1A): partial agonist, antagonist; biochemical pActivity 7.3; cellular pActivity 6.62
- HTR2A (5-hydroxytryptamine receptor 2A): antagonist; biochemical pActivity 5.2; cellular pActivity 5.62
- DRD4 (dopamine receptor D4): biochemical pActivity 5.7
- KCNJ10 (potassium inwardly rectifying channel subfamily J member 10): inhibitor
- HTR2C (5-hydroxytryptamine receptor 2C): antagonist
- HTR1E (5-hydroxytryptamine receptor 1E): antagonist; biochemical pActivity 5.9
- PMP22 (peripheral myelin protein 22): biochemical pActivity 4.32
- KCNJ1 (potassium inwardly rectifying channel subfamily J member 1): inhibitor
- GHSR (growth hormone secretagogue receptor): biochemical pActivity 5.39
- ADRA2A (adrenoceptor alpha 2A): biochemical pActivity 7.41; cellular pActivity 8.98
- HTR7 (5-hydroxytryptamine receptor 7): antagonist; biochemical pActivity 5.6
- HPGD (15-hydroxyprostaglandin dehydrogenase): biochemical pActivity 4.6
- ADRA2C (adrenoceptor alpha 2C): biochemical pActivity 7.41; cellular pActivity 8.98
- DRD2 (dopamine receptor D2): antagonist; biochemical pActivity 6.15; cellular pActivity 6.16
- CDC25A (cell division cycle 25A): biochemical pActivity 4.65
- ADRA1A (adrenoceptor alpha 1A): biochemical pActivity 6.46
- ADRA1B (adrenoceptor alpha 1B): biochemical pActivity 6.46
- SCN3A (sodium voltage-gated channel alpha subunit 3): biochemical pActivity 4.48
- HTR2B (5-hydroxytryptamine receptor 2B): antagonist; biochemical pActivity 7.65; cellular pActivity 7.23
- TOP1 (DNA topoisomerase I): biochemical pActivity 4.52
- ADRB2 (adrenoceptor beta 2): biochemical pActivity 10.4
- HTR1D (5-hydroxytryptamine receptor 1D): partial agonist, antagonist; biochemical pActivity 7.45; cellular pActivity 7.6
- DRD3 (dopamine receptor D3): antagonist; biochemical pActivity 5.2; cellular pActivity 5.61
- HRH2 (histamine receptor H2): biochemical pActivity 4.71
- ADRA1D (adrenoceptor alpha 1D): biochemical pActivity 6.46
- HTR1F (5-hydroxytryptamine receptor 1F): antagonist; biochemical pActivity 7.0
- THRB (thyroid hormone receptor beta): biochemical pActivity 5.6
- HTR1B (5-hydroxytryptamine receptor 1B): partial agonist, antagonist; biochemical pActivity 7.2; cellular pActivity 6.8

Compound: yohimbine
